Abnormal pulmonary valve cusp morphology
Homo sapiens, Human Phenotype Ontology gene annotations

Any structural anomaly of the pulmonary valve leaflets.

Identifier: HP:0031566
Parent terms: is a Abnormal pulmonary valve morphology
Child terms with annotated genes: Bicuspid pulmonary valve (1)

Genes with this phenotype in their diseases (1):
- ATRX (ATRX chromatin remodeler): Neuroendocrine tumor of stomach (ORPHA:100075, very rare)

Further genes annotated to more specific terms (1):
B3GLCT
